# BHLHA9 (basic helix-loop-helix family member a9)

Organism: Homo sapiens
Source: ChEA3 tissue library, prostate
Content: genes co-expressed with the factor in samples of this tissue

Co-expressed genes (300):
RP11-44N21.2, RP11-468N14.4, RP11-3L10.2, RP11-313M3.1, VENTXP5, RP11-32D4.1, FAM8A2P, PES1P1, OPN1MW, TGIF2LX, IGHV3OR16-8, BRWD1P2, RP3-399J4.1, RAB28P3, CRIP1P3, MTND2P22, SPRR2C, PRAMEF11, H4C10P, RP11-494O16.3, VN1R93P, SSU72L5, RP13-177J6.1, RP13-177J6.2, MGAT2P2,
MBD3L2, SEPTIN14P8, RP1-20I3.3, MAGEB6, FTHL17, AC138028.1, RP3-481A17.1, SEPTIN2P1, CU104787.1, RP11-432M24.4, RP11-554D14.4, RP5-1108M17.5, CTC-233O10.1, RP11-554D14.2, RP11-790I12.4, GALP, ABC12-47043100G14.2, TP53TG3, RP11-234P3.2, RP11-960H2.2, SSU72L4, RP11-382F24.1, RP11-432M8.13, RP4-724P12.2, RP11-218D6.3,
RP11-508N22.6, OOSP1P2, OR2W2P, TRIM48, RP11-363G10.3, RP11-554D14.3, VN1R108P, RP11-432M8.8, LRRC37A14P, ZDHHC20P1, AC074338.5, RP11-262H14.5, RP11-52B19.8, RP11-587P21.1, TP53TG3HP, RCC2P2, CHEK2P2, RP11-432M8.9, RP5-862K6.4, RP4-581O6.1, RP11-368M16.8, TP53TG3F, RP11-589B3.7, SSU72L3, MS4A13,
SSU72P6, RP11-321E2.6, RP11-583F24.3, RP11-169L17.5, RP5-905H7.10, SNURFL, TRIM49C, PNMA6B, RP11-234P3.4, RP11-434D2.8, RP11-221H10.1, CST11, GSTM3, RP11-45D17.1, RP11-156G14.6, SEPTIN14P17, TTR, ELOCP28, FTH1P27, RP11-370P15.1, COX11P1, CTD-2526L21.2, AF131216.1, MRPS21P3, RP11-593P24.4,
MAFB, RP4-775C13.2, RP11-813B8.2, PEX39, RP4-595K12.2, RP11-677O4.5, AC093716.1, AC026954.6, GLTPD2, TRAV15, LAGE3, RP6-29D12.2, PRAMEF14, LL0XNC01-220B11.1, RP11-598D12.5, RP11-25H11.1, AC004866.1, AC016727.3, RP11-686N4.1, CTD-2008P7.5, RP11-257I8.1, RP11-598D12.1, RP4-576H24.5, RP11-676M6.1, CALR3,
HLA-S, RP11-804F13.2, RP11-402P6.6, MBD3L3, FAM90A16, IGHJ2P, MTND2P7, RP11-17E15.1, AL355480.2, RP1-142O9.2, ZMAT5, RP11-167P23.2, AC005042.1, AC006499.9, AC008622.1, AC010518.2, AC011380.1, AC012363.1, AC016734.1, AC018902.1, AC022210.1, AC026449.1, AC055866.1, AC069499.1, AC073130.2,
AC104581.1, AC105009.1, AC126407.1, AL049872.1, AL135842.1, AL138751.1, AL158839.1, AL356135.1, AP001888.1, CH17-184J24.2, CR759815.1, CR847794.1, CTD-2057D4.2, DASS-397D15.5, GU182339.6, GU182343.5, GU182343.7, GU182351.11, GU182351.6, GU182352.6, GU182354.3, GU182354.5, GU182358.3, HLA-N, IGHD1-1,
IGHD1-14, IGHD1-20, IGHD1-26, IGHD1-7, IGHD1OR15-1A, IGHD1OR15-1B, IGHD2-21, IGHD3-22, IGHD4-11, IGHD4-17, IGHD4-23, IGHD4-4, IGHD4OR15-4A, IGHD4OR15-4B, IGHD5-12, IGHD5-18, IGHD5-24, IGHD5-5, IGHD5OR15-5A, IGHD5OR15-5B, IGHD6-13, IGHD6-19, IGHD6-25, IGHD6-6, IGHD7-27,
IGHV1OR16-2, IGHVIII-22-2, KRTAP9-11P, NMTRS-TGA3-1, RP1-66C13.2, RP11-145M9.2, RP11-147B8.3, RP11-157B13.10, RP11-23E10.5, RP11-324E6.8, RP11-395E19.5, RP11-467N20.8, RP11-564H18.1, RP11-586K12.7, RP5-1174J21.1, RP6-166C19.17, RP6-166C19.18, RP6-166C19.20, RP6-166C19.23, TEX28P1, TEX28P2, TRBD1, TRDD1, TRDD2, TRDD3,
TRIM60P10Y, WI2-1043J20.1, XXBAC-BCX105G6.11, CH17-184J24.5, RP6-166C19.12, RP6-166C19.13, RP6-166C19.15, RP6-166C19.19, RP6-166C19.21, RP11-295P22.3, RP11-441G8.1, IGHVII-67-1, IGHD2-15, TSPY16P, RP11-366N18.5, IGHD2-2, AC063956.1, AC063956.2, IGHVIII-25-1, RP11-390C19.1, RP11-1437A8.2, PNPLA4P1, RP6-166C19.16, RP11-529J17.5, USP9YP24,
SLC25A1P2, RP11-373F14.1, AC008641.1, RP11-213N20.1, RP11-19P22.3, RP11-144A16.5, BRK1P2, RP5-1021I20.7, AC097463.2, AC027124.3, ELOCP4, RP11-774G5.1, REXO1L5P, RPS28P1, RP11-139F9.1, RP11-12K11.1, RP6-14C6.3, CTD-3216D2.4, IGHD2-8, IGHVIII-67-2, GAGE12B, AC137675.1, TRDJ1, AC004386.3, VN1R105P,
RP13-34L8.7, RP13-77O11.12, AC010086.5, TRDJ4, RP11-782K4.1, RP11-536P16.8, CT47A10, CT47A2, CT47A3, CT47A4, CT47A5, CT47A8, CT47A9, RP11-373F14.2, RP11-797H7.6, RP11-492L8.1, CYP2C60P, RP11-651H2.1, RPL22P5, RP11-2P2.1, AC006335.10, DEFB114, CTD-2579N5.4, GPM6BP3, AC010154.2
